GO term: mannitol transmembrane transport
Species: Saccharomyces cerevisiae S288C
Database: Gene Ontology annotations
Description: The directed movement of mannitol across a membrane. Mannitol is the alditol derived from D-mannose by reduction of the aldehyde group.
Identifier: GO:0015797
Parent terms: is a polyol transmembrane transport; is a carbohydrate transmembrane transport
Aspect: biological process
Evidence codes: IGI genetic interaction

Genes annotated directly (4):
- HXT13 (hexose transporter HXT13): involved in, IGI with HXT4, HXT1, HXT5, HXT12 PMID:26996892
- HXT15 (hexose transporter HXT15): involved in, IGI with HXT13, HXT4, HXT1, HXT5 PMID:26996892
- HXT16 (hexose transporter HXT16): involved in, IGI with HXT13, HXT4, HXT1, HXT5 PMID:26996892
- HXT17 (hexose transporter HXT17): involved in, IGI with HXT13, HXT4, HXT1, HXT5 PMID:26996892
